Callorhinus ursinus: curated Gene Ontology annotations
Source: UniProt-GOA
Evidence codes: ISS sequence or structural similarity

NADH dehydrogenase (ubiquinone) activity (molecular function, GO:0008137)
- MT-ND4L (NADH-ubiquinone oxidoreductase chain 4L): enables, ISS

cytoplasm (cellular component, GO:0005737)
- SRY (Sex-determining region Y protein): located in, ISS
- NR1I3 (Nuclear receptor subfamily 1 group I member 3): located in, ISS

mitochondrial inner membrane (cellular component, GO:0005743)
- MT-ND4L: located in, ISS

nuclear speck (cellular component, GO:0016607)
- SRY: located in, ISS

nucleus (cellular component, GO:0005634)
- SRY: located in, ISS
- NR1I3: located in, ISS

respiratory chain complex I (cellular component, GO:0045271)
- MT-ND4L: part of, ISS
